normal growth on sodium hypochlorite
Schizosaccharomyces pombe, PomBase single-locus phenotype annotations

A phenotype in which vegetative cell population growth is normal (i.e. indistinguishable from wild type) in a medium containing sodium hypochlorite.

Identifier: FYPO:0003272
Synonyms: normal cell population growth in presence of sodium hypochlorite; normal cell population growth on NaOCl; normal cell population growth on sodium hypochlorite; normal vegetative cell population growth on sodium hypochlorite
Parent terms: is a normal vegetative cell population growth

Genes whose perturbation gives this phenotype (2):
- mxr1 (peptide methionine sulfoxide reductase): mxr1delta (deletion, cell growth assay) PMID:24118096
- mxr2 (peptide-methionine (R)-S-oxide reductase Mxr2): mxr2delta (deletion, cell growth assay) PMID:24118096
